Organism: Homo sapiens
Source: Enrichr library DSigDB
Set type: genes related to a drug: targets, kinase assay hits, perturbation signatures and literature links
Resource: http://tanlab.ucdenver.edu/DSigDB/DSigDBv1.0/

Genes (24):
- ALOX15 (arachidonate 15-lipoxygenase)
- HIF1A (hypoxia inducible factor 1 subunit alpha)
- CBX1 (chromobox 1)
- CYP1A2 (cytochrome P450 family 1 subfamily A member 2)
- RGS4 (regulator of G protein signaling 4)
- EGFR (epidermal growth factor receptor)
- EHMT2 (euchromatic histone lysine methyltransferase 2)
- NFKB1 (nuclear factor kappa B subunit 1)
- CYP2C19 (cytochrome P450 family 2 subfamily C member 19)
- VDR (vitamin D receptor)
- DRD1 (dopamine receptor D1)
- FEN1 (flap structure-specific endonuclease 1)
- ALOX15B (arachidonate 15-lipoxygenase type B)
- POLK (DNA polymerase kappa)
- ALOX12 (arachidonate 12-lipoxygenase, 12S type)
- RECQL (RecQ like helicase)
- HPGD (15-hydroxyprostaglandin dehydrogenase)
- MAPK1 (mitogen-activated protein kinase 1)
- HSD17B10 (hydroxysteroid 17-beta dehydrogenase 10)
- MAPT (microtubule associated protein tau)
- ERBB2 (erb-b2 receptor tyrosine kinase 2)
- ALDH1A1 (aldehyde dehydrogenase 1 family member A1)
- CYP3A4 (cytochrome P450 family 3 subfamily A member 4)
- MPHOSPH8 (M-phase phosphoprotein 8)

Gene set: AG 213 TTD 00001636
